Organism: Homo sapiens
Source: ChEA3 tissue library, hematopoietic
Content: genes co-expressed with the factor in samples of this tissue

Co-expressed genes (300):
KRT6C, SPRR1B, S100A14, KRT6B, FGFBP1, PTHLH, GJB3, SAA1, PKP1, LAMB3, KRT14, SERPINB5, KRT7, LAMC2, KRT5, TNS4, KRT6A, SFN, KRT17, KRT19, C1orf116, LCE3D, ITGB4, TRIM29, S100A2,
LAMA3, SERPINB3, SLC8A2, COL17A1, NLRP3P1, SAA2-SAA4, ITGB6, ADGRF4, ALDH1A3, SNAI2, EGFR, CKMT1A, CLDN1, OR52B4, PRAMEF12, CKMT1B, VN1R79P, S100A7, IL22RA1, DSP, CBLC, PERP, RSPO4, OR51T1, RP11-462H3.2,
EPHA2, DGAT2L6, RP11-107P7.6, GPR15LG, AC004066.2, PRAC2, OR6V1, C19orf48P, ELOA3BP, ZNF859P, KLF17P1, RP11-719N22.1, RAB25, RP11-444B24.2, GREP1, DUXAP6, SDR16C5, GAST, OR2J2, RP11-566K19.11, RFPL4AP1, ADAM24P, OR2L5, RP11-146E13.5, MROH2B,
ANXA8L1, TFAP2A, PRAMEF8, AWAT1, FAT2, P2RX2, HSD3BP5, OSBPL9P4, RP11-263F14.3, SH2D5, ANXA8, SALL1P1, OR2L3, ASS1P7, KLF5, MET, PCDH1, TACSTD2, CH507-42P11.2, RPTN, LA16C-60H5.7, AC002069.6, CGB3, AC234582.1, AC004945.1,
SPRR4, ZNF402P, RP11-1379J22.7, RAB5CP2, YR211F11.2, ELSPBP1, GCNT1P4, RP11-536P16.4, OR4X1, GAS2L1P1, KLHL38, OR51A2, OR2V2, RP11-536P16.8, NMNAT1P5, RP11-21I4.2, MEMO1P4, RP1-154J13.3, NKX1-1, RP1-215K18.4, RP11-54P19.1, IGLVVI-25-1, SMPD4P2, BCL9P1, OR2H4P,
OR51F5P, CH17-118O6.4, ZSCAN12P1, GPR6, PPP1R26P4, OR52J2P, OR10D1P, CCT8L2, RP11-31H15.2, RP11-402P6.3, RP11-402P6.4, FOXN3P1, RPL5P21, SPMAP2, F3, COX6B1P6, APCS, UBE2MP1, NEUROD6, AC097463.1, CSAG4, SNCB, CTC-320C6.1, OTOL1, RP11-399D15.1,
SDC4, C1QL1, RP11-598O8.1, FOLR1, FAM187B, CTB-60B18.10, OR51F4P, AC024082.3, NKX2-8, RP11-1H8.6, AKR1B10P1, RCN1P1, RP11-456N14.6, RP11-521C20.1, RP11-707E21.1, HAO2, IL1A, OPN4, SEMA3F, RP11-74D3.2, ASB9P1, PPM1AP1, SCAND3, ZNF733P, CALB1,
NPM1P14, PMEPA1, OR7E155P, RP11-432M8.14, BARHL1, AC018641.7, SRD5A3P1, AC013268.3, RP1-153P14.3, RP4-808O4.2, RP11-959F10.4, UST, RP11-49I11.2, OR2L2, FGF20, CTD-2135J3.4, RP5-1158E12.2, VN1R68P, SNX18P1Y, SACK1H, TCP10L2, OSBPL9P3, OR5BA1P, ARHGAP23P1, FOXA2,
ZNF285CP, MTCO2P6, OR11G2, RBMXL3, GJB5, PLCH2, ASAH2, ATOH1, RABGGTB, UGT2B10, NMNAT1P4, RP11-983G14.5, BCL9L, COL4A6, RP11-497J7.1, RP11-493G17.4, TUBA3E, FHOD3, HS6ST1P1, CUX2P1, RIPK4, GJB2, KNCN, OR13C4, ZBED1P1,
CH17-164J11.1, KRT8P11, ITGA6, MST1R, PRSS54, PLEKHB1, DPP9, IGLV3-26, AC226119.4, CDH3, RNASEH1P2, IGFL1, SLC25A2, MMP20, ZNF962P, OR4C45, RP11-390F10.3, RNF112, TGFA, PPP1R1AP2, C19orf33, TBC1D21, CTB-50L17.2, RP11-496I2.5, SCN10A,
GRB7, CMYA5, RP11-255I10.1, MTAPP1, PERM1, OR2L1P, RP5-837I24.1, ITGA3, PCDHB7, RP11-136C24.3, CIMIP1, SOX15, SP3P, CSKMT, KCNS1, SDC1, RP11-166J5.1, SLC13A2, OR51G2, OR9Q2, SPATA31D1, CFHR4, SNHG32, NIPAL4, RP11-304C16.2,
TRPM5, VN1R20P, SIX2, FEZF1, RBMX, CDS1, RHOD, DDR1, CAV1, LCE3E, SCGB2A1, SPATA31A6, RP11-289A15.1, TENT5B, DNAJB3P, TMC5, FRG2LP, FTH1P11, OR13D2P, CNOT12, SBSN, OR1M1, IGHV1OR21-1, PRSS22, CEP170B

Transcription factor: BNC1 (basonuclin zinc finger protein 1)
